# growth factor activity (GO:0008083)

Organism: Homo sapiens
Source: miEAA, GO Annotations indirect mature

microRNAs (900):
hsa-let-7a-2-3p, hsa-let-7a-5p, hsa-let-7b-3p, hsa-let-7b-5p, hsa-let-7c-3p, hsa-let-7c-5p, hsa-let-7d-5p, hsa-let-7e-5p, hsa-let-7f-5p, hsa-let-7g-3p, hsa-let-7g-5p, hsa-let-7i-5p, hsa-miR-1-3p, hsa-miR-1-5p, hsa-miR-100-5p, hsa-miR-101-3p, hsa-miR-101-5p, hsa-miR-103a-3p, hsa-miR-103b, hsa-miR-106a-5p, hsa-miR-106b-5p, hsa-miR-107, hsa-miR-10a-5p, hsa-miR-10b-5p, hsa-miR-1200,
hsa-miR-1206, hsa-miR-1207-5p, hsa-miR-122-5p, hsa-miR-1224-3p, hsa-miR-1225-3p, hsa-miR-1229-3p, hsa-miR-1233-3p, hsa-miR-1237-3p, hsa-miR-124-3p, hsa-miR-1244, hsa-miR-1248, hsa-miR-1250-3p, hsa-miR-1251-3p, hsa-miR-1252-3p, hsa-miR-125a-3p, hsa-miR-125a-5p, hsa-miR-125b-5p, hsa-miR-126-3p, hsa-miR-126-5p, hsa-miR-1260a, hsa-miR-1260b, hsa-miR-1266-3p, hsa-miR-1272, hsa-miR-1273h-5p, hsa-miR-1276,
hsa-miR-1277-5p, hsa-miR-1279, hsa-miR-128-3p, hsa-miR-1281, hsa-miR-1283, hsa-miR-1284, hsa-miR-1285-3p, hsa-miR-1286, hsa-miR-1288-5p, hsa-miR-129-5p, hsa-miR-1293, hsa-miR-1294, hsa-miR-1295b-5p, hsa-miR-1304-5p, hsa-miR-1305, hsa-miR-1306-5p, hsa-miR-130a-3p, hsa-miR-130b-3p, hsa-miR-130b-5p, hsa-miR-132-3p, hsa-miR-1324, hsa-miR-133a-3p, hsa-miR-133a-5p, hsa-miR-134-5p, hsa-miR-1343-3p,
hsa-miR-1343-5p, hsa-miR-135b-3p, hsa-miR-136-5p, hsa-miR-137-3p, hsa-miR-138-5p, hsa-miR-139-5p, hsa-miR-140-3p, hsa-miR-140-5p, hsa-miR-141-5p, hsa-miR-142-3p, hsa-miR-143-3p, hsa-miR-143-5p, hsa-miR-144-3p, hsa-miR-145-3p, hsa-miR-145-5p, hsa-miR-1468-3p, hsa-miR-146a-5p, hsa-miR-146b-3p, hsa-miR-146b-5p, hsa-miR-147a, hsa-miR-148a-3p, hsa-miR-148b-3p, hsa-miR-149-3p, hsa-miR-149-5p, hsa-miR-150-5p,
hsa-miR-152-3p, hsa-miR-152-5p, hsa-miR-153-3p, hsa-miR-153-5p, hsa-miR-1539, hsa-miR-155-5p, hsa-miR-1587, hsa-miR-15a-5p, hsa-miR-15b-5p, hsa-miR-16-1-3p, hsa-miR-16-5p, hsa-miR-17-5p, hsa-miR-181a-5p, hsa-miR-181c-3p, hsa-miR-181c-5p, hsa-miR-182-5p, hsa-miR-1825, hsa-miR-1827, hsa-miR-183-3p, hsa-miR-184, hsa-miR-185-3p, hsa-miR-185-5p, hsa-miR-186-3p, hsa-miR-186-5p, hsa-miR-188-5p,
hsa-miR-18a-3p, hsa-miR-1909-3p, hsa-miR-190a-3p, hsa-miR-1912-3p, hsa-miR-1913, hsa-miR-1914-3p, hsa-miR-1915-5p, hsa-miR-192-3p, hsa-miR-192-5p, hsa-miR-193a-5p, hsa-miR-194-5p, hsa-miR-195-3p, hsa-miR-195-5p, hsa-miR-196a-3p, hsa-miR-1972, hsa-miR-1976, hsa-miR-199a-3p, hsa-miR-199a-5p, hsa-miR-199b-3p, hsa-miR-199b-5p, hsa-miR-19a-3p, hsa-miR-19b-3p, hsa-miR-200a-3p, hsa-miR-200b-3p, hsa-miR-200c-3p,
hsa-miR-203a-3p, hsa-miR-203a-5p, hsa-miR-203b-3p, hsa-miR-204-5p, hsa-miR-205-3p, hsa-miR-205-5p, hsa-miR-206, hsa-miR-20a-5p, hsa-miR-20b-5p, hsa-miR-21-5p, hsa-miR-210-3p, hsa-miR-211-3p, hsa-miR-211-5p, hsa-miR-2115-5p, hsa-miR-2116-5p, hsa-miR-214-3p, hsa-miR-214-5p, hsa-miR-215-5p, hsa-miR-216b-5p, hsa-miR-218-5p, hsa-miR-22-3p, hsa-miR-22-5p, hsa-miR-221-3p, hsa-miR-222-5p, hsa-miR-223-3p,
hsa-miR-223-5p, hsa-miR-2278, hsa-miR-23a-5p, hsa-miR-23b-5p, hsa-miR-24-3p, hsa-miR-2467-3p, hsa-miR-2467-5p, hsa-miR-25-3p, hsa-miR-25-5p, hsa-miR-26a-5p, hsa-miR-26b-3p, hsa-miR-26b-5p, hsa-miR-27a-3p, hsa-miR-27b-3p, hsa-miR-27b-5p, hsa-miR-296-5p, hsa-miR-297, hsa-miR-299-3p, hsa-miR-29a-3p, hsa-miR-29a-5p, hsa-miR-29b-3p, hsa-miR-29c-3p, hsa-miR-302a-3p, hsa-miR-302a-5p, hsa-miR-302b-3p,
hsa-miR-302b-5p, hsa-miR-302c-3p, hsa-miR-302d-3p, hsa-miR-302d-5p, hsa-miR-302e, hsa-miR-3065-5p, hsa-miR-3074-5p, hsa-miR-30a-3p, hsa-miR-30a-5p, hsa-miR-30b-3p, hsa-miR-30b-5p, hsa-miR-30c-1-3p, hsa-miR-30c-2-3p, hsa-miR-30c-5p, hsa-miR-30d-3p, hsa-miR-30d-5p, hsa-miR-30e-3p, hsa-miR-30e-5p, hsa-miR-31-3p, hsa-miR-31-5p, hsa-miR-3121-3p, hsa-miR-3121-5p, hsa-miR-3122, hsa-miR-3124-3p, hsa-miR-3125,
hsa-miR-3126-5p, hsa-miR-3129-3p, hsa-miR-3129-5p, hsa-miR-3135b, hsa-miR-3136-3p, hsa-miR-3136-5p, hsa-miR-3140-3p, hsa-miR-3148, hsa-miR-3149, hsa-miR-3150a-3p, hsa-miR-3151-5p, hsa-miR-3153, hsa-miR-3156-3p, hsa-miR-3156-5p, hsa-miR-3162-3p, hsa-miR-3163, hsa-miR-3166, hsa-miR-3170, hsa-miR-3173-3p, hsa-miR-3175, hsa-miR-3177-5p, hsa-miR-3179, hsa-miR-3180-5p, hsa-miR-3185, hsa-miR-3187-5p,
hsa-miR-3188, hsa-miR-3190-3p, hsa-miR-3190-5p, hsa-miR-3192-5p, hsa-miR-3193, hsa-miR-32-5p, hsa-miR-3200-3p, hsa-miR-3200-5p, hsa-miR-3202, hsa-miR-320a-3p, hsa-miR-320b, hsa-miR-320c, hsa-miR-320d, hsa-miR-324-3p, hsa-miR-326, hsa-miR-328-3p, hsa-miR-329-3p, hsa-miR-330-3p, hsa-miR-330-5p, hsa-miR-335-3p, hsa-miR-335-5p, hsa-miR-339-3p, hsa-miR-33a-3p, hsa-miR-340-5p, hsa-miR-346,
hsa-miR-34a-5p, hsa-miR-34b-3p, hsa-miR-3529-3p, hsa-miR-3606-5p, hsa-miR-361-5p, hsa-miR-3612, hsa-miR-3613-3p, hsa-miR-3614-3p, hsa-miR-3614-5p, hsa-miR-3616-3p, hsa-miR-3616-5p, hsa-miR-3619-5p, hsa-miR-362-3p, hsa-miR-3620-5p, hsa-miR-3622a-3p, hsa-miR-3622a-5p, hsa-miR-363-3p, hsa-miR-363-5p, hsa-miR-3646, hsa-miR-3652, hsa-miR-3655, hsa-miR-365a-3p, hsa-miR-3662, hsa-miR-3665, hsa-miR-3667-3p,
hsa-miR-367-3p, hsa-miR-3671, hsa-miR-3674, hsa-miR-3675-3p, hsa-miR-3680-3p, hsa-miR-3686, hsa-miR-3689a-3p, hsa-miR-3689b-3p, hsa-miR-3689c, hsa-miR-3689d, hsa-miR-369-3p, hsa-miR-3690, hsa-miR-3691-3p, hsa-miR-3691-5p, hsa-miR-3714, hsa-miR-371a-3p, hsa-miR-371a-5p, hsa-miR-371b-5p, hsa-miR-372-3p, hsa-miR-372-5p, hsa-miR-373-3p, hsa-miR-373-5p, hsa-miR-374a-3p, hsa-miR-374a-5p, hsa-miR-374b-3p,
hsa-miR-374b-5p, hsa-miR-375-3p, hsa-miR-376a-3p, hsa-miR-376b-3p, hsa-miR-376b-5p, hsa-miR-376c-3p, hsa-miR-376c-5p, hsa-miR-377-3p, hsa-miR-377-5p, hsa-miR-378a-3p, hsa-miR-378a-5p, hsa-miR-378g, hsa-miR-379-5p, hsa-miR-383-5p, hsa-miR-3913-5p, hsa-miR-3916, hsa-miR-3922-5p, hsa-miR-3924, hsa-miR-3926, hsa-miR-3927-3p, hsa-miR-3928-3p, hsa-miR-3929, hsa-miR-3935, hsa-miR-3939, hsa-miR-3941,
hsa-miR-3973, hsa-miR-3975, hsa-miR-3977, hsa-miR-409-3p, hsa-miR-410-3p, hsa-miR-423-3p, hsa-miR-424-5p, hsa-miR-4252, hsa-miR-4253, hsa-miR-4254, hsa-miR-4255, hsa-miR-4263, hsa-miR-4264, hsa-miR-4278, hsa-miR-4279, hsa-miR-4282, hsa-miR-4283, hsa-miR-4284, hsa-miR-4286, hsa-miR-4289, hsa-miR-429, hsa-miR-4291, hsa-miR-4301, hsa-miR-4302, hsa-miR-4304,
hsa-miR-4306, hsa-miR-4307, hsa-miR-431-5p, hsa-miR-4310, hsa-miR-4312, hsa-miR-4316, hsa-miR-432-5p, hsa-miR-433-3p, hsa-miR-4330, hsa-miR-4421, hsa-miR-4428, hsa-miR-4429, hsa-miR-4430, hsa-miR-4433a-3p, hsa-miR-4435, hsa-miR-4436a, hsa-miR-4436b-3p, hsa-miR-4437, hsa-miR-4439, hsa-miR-4446-3p, hsa-miR-4448, hsa-miR-4451, hsa-miR-4452, hsa-miR-4454, hsa-miR-4455,
hsa-miR-4456, hsa-miR-4458, hsa-miR-4468, hsa-miR-4478, hsa-miR-448, hsa-miR-4480, hsa-miR-4483, hsa-miR-4485-5p, hsa-miR-4489, hsa-miR-4492, hsa-miR-4495, hsa-miR-4497, hsa-miR-4498, hsa-miR-4499, hsa-miR-4500, hsa-miR-4505, hsa-miR-450a-1-3p, hsa-miR-450b-5p, hsa-miR-4511, hsa-miR-4513, hsa-miR-4514, hsa-miR-451a, hsa-miR-451b, hsa-miR-4521, hsa-miR-4524a-5p,
hsa-miR-4524b-3p, hsa-miR-4524b-5p, hsa-miR-4528, hsa-miR-4533, hsa-miR-4537, hsa-miR-455-3p, hsa-miR-4632-5p, hsa-miR-4635, hsa-miR-4640-5p, hsa-miR-4641, hsa-miR-4643, hsa-miR-4644, hsa-miR-4645-5p, hsa-miR-4649-3p, hsa-miR-4650-5p, hsa-miR-4651, hsa-miR-4656, hsa-miR-4659a-3p, hsa-miR-4659b-3p, hsa-miR-466, hsa-miR-4662a-5p, hsa-miR-4667-5p, hsa-miR-4668-5p, hsa-miR-4670-3p, hsa-miR-4672,
hsa-miR-4673, hsa-miR-4674, hsa-miR-4675, hsa-miR-4678, hsa-miR-4684-5p, hsa-miR-4692, hsa-miR-4693-3p, hsa-miR-4695-3p, hsa-miR-4695-5p, hsa-miR-4698, hsa-miR-4700-5p, hsa-miR-4704-3p, hsa-miR-4705, hsa-miR-4706, hsa-miR-4707-5p, hsa-miR-4708-3p, hsa-miR-4711-3p, hsa-miR-4716-3p, hsa-miR-4719, hsa-miR-4720-3p, hsa-miR-4721, hsa-miR-4722-5p, hsa-miR-4724-5p, hsa-miR-4726-5p, hsa-miR-4727-5p,
hsa-miR-4728-3p, hsa-miR-4728-5p, hsa-miR-4729, hsa-miR-4731-5p, hsa-miR-4734, hsa-miR-4735-5p, hsa-miR-4740-3p, hsa-miR-4741, hsa-miR-4742-3p, hsa-miR-4747-5p, hsa-miR-4749-5p, hsa-miR-4752, hsa-miR-4753-3p, hsa-miR-4757-5p, hsa-miR-4761-3p, hsa-miR-4762-5p, hsa-miR-4763-3p, hsa-miR-4768-3p, hsa-miR-4768-5p, hsa-miR-4769-3p, hsa-miR-4770, hsa-miR-4772-3p, hsa-miR-4773, hsa-miR-4775, hsa-miR-4778-3p,
hsa-miR-4779, hsa-miR-4786-5p, hsa-miR-4789-3p, hsa-miR-4789-5p, hsa-miR-4793-3p, hsa-miR-4795-5p, hsa-miR-4797-5p, hsa-miR-4802-3p, hsa-miR-4804-3p, hsa-miR-483-3p, hsa-miR-484, hsa-miR-485-5p, hsa-miR-486-5p, hsa-miR-488-3p, hsa-miR-490-3p, hsa-miR-491-3p, hsa-miR-493-3p, hsa-miR-493-5p, hsa-miR-495-3p, hsa-miR-497-5p, hsa-miR-498-5p, hsa-miR-499b-5p, hsa-miR-5000-3p, hsa-miR-5001-3p, hsa-miR-5001-5p,
hsa-miR-5003-3p, hsa-miR-5007-3p, hsa-miR-500b-3p, hsa-miR-501-5p, hsa-miR-5010-3p, hsa-miR-5011-5p, hsa-miR-502-5p, hsa-miR-503-3p, hsa-miR-503-5p, hsa-miR-504-3p, hsa-miR-504-5p, hsa-miR-505-3p, hsa-miR-506-5p, hsa-miR-507, hsa-miR-508-5p, hsa-miR-510-3p, hsa-miR-510-5p, hsa-miR-5100, hsa-miR-511-3p, hsa-miR-511-5p, hsa-miR-513b-3p, hsa-miR-513b-5p, hsa-miR-514a-3p, hsa-miR-514b-3p, hsa-miR-516a-3p,
hsa-miR-516b-3p, hsa-miR-5189-5p, hsa-miR-5191, hsa-miR-5192, hsa-miR-5193, hsa-miR-5194, hsa-miR-5195-3p, hsa-miR-5196-5p, hsa-miR-519a-3p, hsa-miR-519b-3p, hsa-miR-519c-3p, hsa-miR-519d-3p, hsa-miR-520a-3p, hsa-miR-520b-3p, hsa-miR-520c-3p, hsa-miR-520d-3p, hsa-miR-520e-3p, hsa-miR-520f-3p, hsa-miR-520g-3p, hsa-miR-520h, hsa-miR-524-5p, hsa-miR-526b-3p, hsa-miR-526b-5p, hsa-miR-532-3p, hsa-miR-532-5p,
hsa-miR-541-3p, hsa-miR-545-3p, hsa-miR-548a-5p, hsa-miR-548aa, hsa-miR-548ab, hsa-miR-548ac, hsa-miR-548ad-5p, hsa-miR-548ae-5p, hsa-miR-548aj-5p, hsa-miR-548ak, hsa-miR-548am-5p, hsa-miR-548an, hsa-miR-548ap-3p, hsa-miR-548ap-5p, hsa-miR-548aq-5p, hsa-miR-548ar-5p, hsa-miR-548as-5p, hsa-miR-548au-5p, hsa-miR-548av-5p, hsa-miR-548aw, hsa-miR-548ay-5p, hsa-miR-548az-5p, hsa-miR-548b-3p, hsa-miR-548b-5p, hsa-miR-548bb-3p,
hsa-miR-548bb-5p, hsa-miR-548c-3p, hsa-miR-548c-5p, hsa-miR-548d-3p, hsa-miR-548d-5p, hsa-miR-548e-5p, hsa-miR-548f-5p, hsa-miR-548g-5p, hsa-miR-548h-3p, hsa-miR-548h-5p, hsa-miR-548i, hsa-miR-548j-5p, hsa-miR-548k, hsa-miR-548l, hsa-miR-548m, hsa-miR-548n, hsa-miR-548o-5p, hsa-miR-548p, hsa-miR-548s, hsa-miR-548t-3p, hsa-miR-548t-5p, hsa-miR-548w, hsa-miR-548x-5p, hsa-miR-548y, hsa-miR-548z,
hsa-miR-551b-5p, hsa-miR-557, hsa-miR-5572, hsa-miR-5580-5p, hsa-miR-5583-5p, hsa-miR-5587-3p, hsa-miR-5589-3p, hsa-miR-559, hsa-miR-562, hsa-miR-567, hsa-miR-568, hsa-miR-5681a, hsa-miR-5682, hsa-miR-5683, hsa-miR-5688, hsa-miR-5691, hsa-miR-5692a, hsa-miR-5692b, hsa-miR-5692c, hsa-miR-5694, hsa-miR-5695, hsa-miR-5697, hsa-miR-5698, hsa-miR-5699-3p, hsa-miR-573,
hsa-miR-574-5p, hsa-miR-576-5p, hsa-miR-577, hsa-miR-5787, hsa-miR-582-5p, hsa-miR-588, hsa-miR-589-3p, hsa-miR-598-5p, hsa-miR-599, hsa-miR-600, hsa-miR-603, hsa-miR-605-3p, hsa-miR-6069, hsa-miR-607, hsa-miR-6074, hsa-miR-6077, hsa-miR-6078, hsa-miR-6079, hsa-miR-608, hsa-miR-6081, hsa-miR-6086, hsa-miR-6088, hsa-miR-6089, hsa-miR-612, hsa-miR-613,
hsa-miR-6132, hsa-miR-6134, hsa-miR-615-5p, hsa-miR-616-5p, hsa-miR-6165, hsa-miR-622, hsa-miR-624-3p, hsa-miR-624-5p, hsa-miR-625-5p, hsa-miR-627-3p, hsa-miR-633, hsa-miR-644a, hsa-miR-646, hsa-miR-6499-3p, hsa-miR-650, hsa-miR-6500-3p, hsa-miR-6501-3p, hsa-miR-6504-3p, hsa-miR-6511a-3p, hsa-miR-6511b-3p, hsa-miR-6512-3p, hsa-miR-6513-5p, hsa-miR-6514-3p, hsa-miR-6516-3p, hsa-miR-6516-5p,
hsa-miR-654-5p, hsa-miR-659-3p, hsa-miR-660-3p, hsa-miR-661, hsa-miR-662, hsa-miR-663b, hsa-miR-665, hsa-miR-670-3p, hsa-miR-670-5p, hsa-miR-671-5p, hsa-miR-6716-5p, hsa-miR-6717-5p, hsa-miR-6720-5p, hsa-miR-6721-5p, hsa-miR-6722-3p, hsa-miR-6728-3p, hsa-miR-6730-5p, hsa-miR-6731-5p, hsa-miR-6733-3p, hsa-miR-6733-5p, hsa-miR-6734-3p, hsa-miR-6735-5p, hsa-miR-6736-3p, hsa-miR-6737-5p, hsa-miR-6738-3p,
hsa-miR-6738-5p, hsa-miR-6739-5p, hsa-miR-6742-3p, hsa-miR-6744-3p, hsa-miR-6745, hsa-miR-6746-5p, hsa-miR-6747-3p, hsa-miR-6748-3p, hsa-miR-6748-5p, hsa-miR-6749-3p, hsa-miR-675-3p, hsa-miR-6756-5p, hsa-miR-6757-5p, hsa-miR-6758-5p, hsa-miR-6759-5p, hsa-miR-676-5p, hsa-miR-6763-3p, hsa-miR-6763-5p, hsa-miR-6765-5p, hsa-miR-6766-5p, hsa-miR-6768-5p, hsa-miR-6769a-5p, hsa-miR-6769b-5p, hsa-miR-6771-3p, hsa-miR-6771-5p,
hsa-miR-6778-3p, hsa-miR-6779-5p, hsa-miR-6780a-5p, hsa-miR-6782-5p, hsa-miR-6783-3p, hsa-miR-6784-3p, hsa-miR-6785-5p, hsa-miR-6788-5p, hsa-miR-6789-5p, hsa-miR-6790-3p, hsa-miR-6791-3p, hsa-miR-6793-5p, hsa-miR-6794-5p, hsa-miR-6799-5p, hsa-miR-6802-3p, hsa-miR-6802-5p, hsa-miR-6805-3p, hsa-miR-6807-5p, hsa-miR-6808-5p, hsa-miR-6809-3p, hsa-miR-6811-3p, hsa-miR-6812-3p, hsa-miR-6812-5p, hsa-miR-6814-5p, hsa-miR-6815-5p,
hsa-miR-6817-3p, hsa-miR-6817-5p, hsa-miR-6818-3p, hsa-miR-6818-5p, hsa-miR-6819-3p, hsa-miR-6819-5p, hsa-miR-6821-3p, hsa-miR-6824-5p, hsa-miR-6825-5p, hsa-miR-6826-5p, hsa-miR-6828-5p, hsa-miR-6829-3p, hsa-miR-6829-5p, hsa-miR-6830-3p, hsa-miR-6831-5p, hsa-miR-6832-3p, hsa-miR-6832-5p, hsa-miR-6833-3p, hsa-miR-6833-5p, hsa-miR-6834-3p, hsa-miR-6836-5p, hsa-miR-6838-5p, hsa-miR-6840-3p, hsa-miR-6841-3p, hsa-miR-6845-3p,
hsa-miR-6849-3p, hsa-miR-6851-5p, hsa-miR-6852-5p, hsa-miR-6853-3p, hsa-miR-6855-3p, hsa-miR-6855-5p, hsa-miR-6856-5p, hsa-miR-6857-3p, hsa-miR-6859-5p, hsa-miR-6860, hsa-miR-6862-3p, hsa-miR-6862-5p, hsa-miR-6865-5p, hsa-miR-6867-5p, hsa-miR-6868-3p, hsa-miR-6870-3p, hsa-miR-6871-3p, hsa-miR-6873-3p, hsa-miR-6873-5p, hsa-miR-6875-3p, hsa-miR-6875-5p, hsa-miR-6877-3p, hsa-miR-6878-5p, hsa-miR-6879-5p, hsa-miR-6880-5p,
hsa-miR-6881-3p, hsa-miR-6881-5p, hsa-miR-6883-5p, hsa-miR-6884-5p, hsa-miR-6890-3p, hsa-miR-6891-5p, hsa-miR-6893-5p, hsa-miR-6894-5p, hsa-miR-6895-3p, hsa-miR-6895-5p, hsa-miR-7-1-3p, hsa-miR-7-2-3p, hsa-miR-7-5p, hsa-miR-708-3p, hsa-miR-7106-5p, hsa-miR-7109-3p, hsa-miR-7110-3p, hsa-miR-7114-5p, hsa-miR-7152-5p, hsa-miR-7154-3p, hsa-miR-7155-3p, hsa-miR-7156-3p, hsa-miR-7157-5p, hsa-miR-7158-3p, hsa-miR-7159-3p,
hsa-miR-7160-5p, hsa-miR-7162-5p, hsa-miR-718, hsa-miR-744-5p, hsa-miR-759, hsa-miR-761, hsa-miR-762, hsa-miR-765, hsa-miR-766-3p, hsa-miR-766-5p, hsa-miR-7703, hsa-miR-7704, hsa-miR-7705, hsa-miR-7843-5p, hsa-miR-7845-5p, hsa-miR-7847-3p, hsa-miR-7854-3p, hsa-miR-8053, hsa-miR-8054, hsa-miR-8056, hsa-miR-8063, hsa-miR-8066, hsa-miR-8068, hsa-miR-8075, hsa-miR-8083,
hsa-miR-8084, hsa-miR-8085, hsa-miR-8089, hsa-miR-8485, hsa-miR-877-3p, hsa-miR-877-5p, hsa-miR-887-5p, hsa-miR-890, hsa-miR-892c-5p, hsa-miR-9-3p, hsa-miR-9-5p, hsa-miR-92a-2-5p, hsa-miR-92a-3p, hsa-miR-92b-3p, hsa-miR-93-5p, hsa-miR-936, hsa-miR-939-3p, hsa-miR-939-5p, hsa-miR-940, hsa-miR-942-3p, hsa-miR-942-5p, hsa-miR-943, hsa-miR-95-5p, hsa-miR-96-5p, hsa-miR-98-5p
